Phenotype: roof plate rhombomere region
Species: Danio rerio
Database: ZFIN single-gene phenotypes, by affected structure or process
Identifier: ZFA:0001311
Parent terms: is a anatomical entity; is a portion of tissue; part of rhombomere; part of roof plate
Aspect: zebrafish anatomy

Genes whose perturbation gives this phenotype (2):
- foxl2a (forkhead box L2a): (decreased amount) foxl2a<ihb172/ihb172> (AB) ZDB-PUB-221108-13
- sox3 (SRY-box transcription factor 3): (left-right axis decreased width) WT + MO1-sox3 + MO2-sox3 ZDB-PUB-080630-4
